Compound: ESOXYBUTYNIN
Species: Homo sapiens
Database: Probes & Drugs

Targets (9):
- CHRM1 (cholinergic receptor muscarinic 1): biochemical pActivity 7.5
- CYP1A2 (cytochrome P450 family 1 subfamily A member 2): biochemical pActivity 5.65
- CYP2C19 (cytochrome P450 family 2 subfamily C member 19): biochemical pActivity 5.55
- CYP2C9 (cytochrome P450 family 2 subfamily C member 9): biochemical pActivity 4.9
- CYP2D6 (cytochrome P450 family 2 subfamily D member 6 (gene/pseudogene)): biochemical pActivity 5.2
- CYP3A4 (cytochrome P450 family 3 subfamily A member 4): biochemical pActivity 5.1
- NFKB1 (nuclear factor kappa B subunit 1): biochemical pActivity 5.2
- PKM (pyruvate kinase M1/2): biochemical pActivity 8.3
- THPO (thrombopoietin): biochemical pActivity 4.8
